Organism: Homo sapiens
Source: Harmonizome dataset CORUM Protein Complexes
Set type: protein complex
Association: protein-protein complex associations from curated complexes
Measurement: association by literature curation

Genes (59):
- RPL15 (ribosomal protein L15)
- FBL (fibrillarin rRNA 2'-O-methyltransferase)
- RPL26 (ribosomal protein L26)
- NOP58 (NOP58 ribonucleoprotein)
- CEBPZ (CCAAT enhancer binding protein zeta)
- MRTO4 (MRT4 homolog, ribosome maturation factor)
- DDX18 (DEAD-box helicase 18)
- RPS8 (ribosomal protein S8)
- GTPBP4 (GTP binding protein 4)
- CDK11B (cyclin dependent kinase 11B)
- DDX24 (DEAD-box helicase 24)
- RBM28 (RNA binding motif protein 28)
- TPX2 (TPX2 microtubule nucleation factor)
- RPL4 (ribosomal protein L4)
- RPL21 (ribosomal protein L21)
- PES1 (pescadillo ribosomal biogenesis factor 1)
- RPS6 (ribosomal protein S6)
- DDX5 (DEAD-box helicase 5)
- RPS9 (ribosomal protein S9)
- DDX27 (DEAD-box helicase 27)
- RPLP0 (ribosomal protein lateral stalk subunit P0)
- RPL3 (ribosomal protein L3)
- RRS1 (regulator of ribosome synthesis 1)
- RPL13A (ribosomal protein L13a)
- RPL14 (ribosomal protein L14)
- RPL18 (ribosomal protein L18)
- RPL13 (ribosomal protein L13)
- TUBB (tubulin beta class I)
- FN1 (fibronectin 1)
- RPS3 (ribosomal protein S3)
- DDX56 (DEAD-box helicase 56)
- DDX21 (DExD-box helicase 21)
- NOP2 (NOP2 nucleolar protein)
- RPL8 (ribosomal protein L8)
- BOP1 (BOP1 ribosomal biogenesis factor)
- RPL6 (ribosomal protein L6)
- RPL7A (ribosomal protein L7a)
- RPL10 (ribosomal protein L10)
- DHX15 (DEAH-box helicase 15)
- MND1 (meiotic nuclear divisions 1)
- PIN4 (peptidylprolyl cis/trans isomerase, NIMA-interacting 4)
- EEF1G (eukaryotic translation elongation factor 1 gamma)
- TUBA1B (tubulin alpha 1b)
- RPF2 (ribosome production factor 2 homolog)
- EBNA1BP2 (EBNA1 binding protein 2)
- RPS4Y1 (ribosomal protein S4 Y-linked 1)
- WDR12 (WD repeat domain 12)
- NUCLEOLIN (nucleolin multifunctional protein)
- GNL2 (G protein nucleolar 2)
- RPL19 (ribosomal protein L19)
- DRC4 (dynein regulatory complex subunit 4)
- RPL7 (ribosomal protein L7)
- RPL18A (ribosomal protein L18a)
- FTSJ3 (FtsJ RNA 2'-O-methyltransferase 3)
- NOP56 (NOP56 ribonucleoprotein)
- MYBBP1A (MYB binding protein 1a)
- NIFK (nucleolar protein interacting with the FHA domain of MKI67)
- RPL10A (ribosomal protein L10a)
- RSL1D1 (ribosomal L1 domain containing 1)

Set: Parvulin-associated pre-rRNP complex
Link: http://mips.helmholtz-muenchen.de/genre/proj/corum/complexdetails.html?id=3047
